Gene list: PMC5364060-NIHMS808256-supplement-supp table1.xlsx-LG1 Pathways Down - Genes-Hedgehog Signaling
Species: Homo sapiens
Database: Enrichr library Rummagene signatures
Study: PMC5364060
Set type: gene sets mined from supplementary tables of open-access papers
Resource: https://rummagene.com/

Labelled down (12):
DPYSL2, MYH9, NRP1, OPHN1, PML, RTN1, SHH, THY1, TLE1, TLE3, UNC5C, VLDLR
